MAP kinase activity (GO:0004707)
Caenorhabditis elegans, WormEnrichr library GO Molecular Function GeneRIF Predicted zscore

Set type: genes predicted for the term from their co-expression with genes already linked to it

Genes (200):
bug-1, unc-26, hipr-1, ZK287.1, unc-16, C29H12.6, wdfy-3, rpm-1, egl-8, klp-4, plc-1, daf-4, jmjd-3.1, dyn-1, sax-7, ilcr-1, exc-7, unc-94, nca-2, adm-2, csnk-1, camt-1, jph-1, din-1, F28C1.3,
unc-36, rin-1, let-23, F26F12.3, mnk-1, aex-3, F07C6.4, jip-1, K02A6.3, unc-10, mlk-1, syd-1, fmil-1, inx-1, plx-2, unc-80, C02B10.3, Y54G2A.26, mig-39, sup-37, max-1, nhr-4, F43B10.1, F32B5.7, mab-31,
spc-1, dip-2, ZC443.3, grk-1, lpin-1, magi-1, T28D6.4, ncl-1, F54E4.3, dyc-1, pitp-1, clip-1, cpna-5, akap-1, egl-27, C34F6.10, plx-1, pes-4, unc-73, dsh-1, B0198.3, magu-2, cla-1, frm-3, ckk-1,
slo-1, mpz-1, mef-2, smp-1, unc-2, ptp-1, unc-103, nlr-1, lin-14, che-3, fbxl-1, nhl-2, T04C9.1, par-1, ddr-2, nmtn-1, hif-1, mapk-15, twk-2, W03G11.4, DH11.5, dep-1, gpb-1, unc-53, unc-41,
pdfr-1, afd-1, unc-82, dnbp-1, apl-1, unc-33, let-526, inx-10, nrx-1, egl-30, tom-1, unc-79, W06H8.6, daf-16, ldb-1, zfp-1, unc-68, miz-1, C11E4.6, sek-1, lin-59, K10C3.4, ptp-3, unc-43, abts-3,
unc-44, sem-4, tpa-1, ckr-2, unc-83, bam-2, hlh-30, acy-1, Y43F8C.3, mig-38, vab-1, gbb-1, Y50D7A.8, nhx-4, zfh-2, F10E7.9, T28B11.1, unc-70, atgp-1, rig-3, T13H5.1, nhr-88, fln-2, daf-5, jnk-1,
F57A8.1, sad-1, R04E5.8, tax-6, pkc-1, tol-1, F33G12.6, rbf-1, unc-14, ccb-1, vhp-1, rgs-1, qui-1, nhr-3, frm-1, unc-13, K09F5.6, madd-2, gid-2, egl-44, asd-2, frm-7, Y64G10A.7, zag-1, pef-1,
ark-1, nhr-1, Y97E10AR.1, hda-4, pac-1, rgs-6, F28E10.1, jac-1, gpcp-1, kin-29, shn-1, vab-3, K05F1.6, sma-9, nhr-19, lst-6, exc-5, ehs-1, egl-10, egl-19, M02E1.1, saeg-1, daf-19, rbc-1, spv-1
